Organism: Escherichia coli K-12
Source: Gene Ontology annotations
Aspect: molecular function
Evidence codes: IDA direct assay; IMP mutant phenotype

Genes annotated directly (1):
- yjfN: enables, IDA PMID:28947671; IMP PMID:28947671

GO term: endopeptidase activator activity
Binds to and increases the activity of an endopeptidase.
Identifier: GO:0061133
Parent terms: is a peptidase activator activity; is a endopeptidase regulator activity
